# lipoate synthase activity

Organism: Mus musculus
Source: Gene Ontology annotations
Aspect: molecular function
Evidence codes: IBA biological aspect of ancestor; IEA electronic annotation; IGI genetic interaction; ISO sequence orthology

Catalysis of the reaction: [[Fe-S] cluster scaffold protein carrying a second [4Fe-4S]2+ cluster] + N(6)-octanoyl-L-lysyl-[protein] + 2 oxidized [2Fe-2S]-[ferredoxin] + 2 S-adenosyl-L-methionine + 4 H+ = [[Fe-S] cluster scaffold protein] + N(6)-[(R)-dihydrolipoyl]-L-lysyl-[protein] + 4 Fe3+ + 2 hydrogen sulfide + 2 5'-deoxyadenosine + 2 L-methionine + 2 reduced [2Fe-2S]-[ferredoxin].

Genes annotated directly (1):
- Lias (lipoic acid synthetase): enables, IGI with UniProtKB:P60716 PMID:11389890; IGI with UniProtKB:P60716 (occurs in mitochondrion) PMID:11389890; IEA; IBA; 1 more

Identifier: GO:0016992
Synonyms: lipoic acid synthase
Parent terms: is a sulfurtransferase activity
